Organism: Macaca mulatta
Source: Gene Ontology annotations
Aspect: biological process
Evidence codes: IBA biological aspect of ancestor; IEA electronic annotation; ISS sequence or structural similarity

Genes annotated directly (2):
- DRD1 (dopamine receptor D1): involved in, ISS
- PLCB1 (phospholipase C beta 1): involved in, IBA; IEA

Genes annotated directly: involved in, IEA (25):
- SYT11 (synaptotagmin 11)
- SLC1A1 (solute carrier family 1 member 1)
- CIC (capicua transcriptional repressor)
- EIF4EBP2 (eukaryotic translation initiation factor 4E binding protein 2)
- ATXN1L (ataxin 1 like)
- PLK2 (polo like kinase 2)
- ATXN1 (ataxin 1)
- GHSR (growth hormone secretagogue receptor)
- NETO1 (neuropilin and tolloid like 1)
- CHRNB2 (cholinergic receptor nicotinic beta 2 subunit)
- MAP1A (microtubule associated protein 1A)
- TUBA4A (tubulin alpha 4a)
- SLC8A3 (solute carrier family 8 member A3)
- PTN (pleiotrophin)
- TAFA2 (TAFA chemokine like family member 2)
- SHISA7 (shisa family member 7)
- SLC8A2 (solute carrier family 8 member A2)
- BLOC1S6 (biogenesis of lysosomal organelles complex 1 subunit 6)
- FOXO6 (forkhead box O6)
- JPH3 (junctophilin 3)
- PSEN1 (presenilin 1)
- LGMN (legumain)
- ATAD1 (ATPase family AAA domain containing 1)
- SHANK3 (SH3 and multiple ankyrin repeat domains 3)
- YTHDF1 (YTH N6-methyladenosine RNA binding protein F1)

Further genes annotated to more specific terms (17):
- A0A5F8A6M6
- RGS14 (regulator of G protein signaling 14)
- LDLR (low density lipoprotein receptor)
- CPEB3 (cytoplasmic polyadenylation element binding protein 3)
- CAMK2N1 (calcium/calmodulin dependent protein kinase II inhibitor 1)
- CAMK4 (calcium/calmodulin dependent protein kinase IV)
- LRRN4 (leucine rich repeat neuronal 4)
- CHRNA7 (cholinergic receptor nicotinic alpha 7 subunit)
- CUX2 (cut like homeobox 2)
- MDK (midkine)
- RELN (reelin)
- EGR1 (early growth response 1)
- NPAS4 (neuronal PAS domain protein 4)
- NFATC4 (nuclear factor of activated T cells 4)
- CALB1 (calbindin 1)
- APOE (apolipoprotein E)
- SHANK1 (SH3 and multiple ankyrin repeat domains 1)

GO term: memory
The activities involved in the mental information processing system that receives (registers), modifies, stores, and retrieves informational stimuli. The main stages involved in the formation and retrieval of memory are encoding (processing of received information by acquisition), storage (building a permanent record of received information as a result of consolidation) and retrieval (calling back the stored information and use it in a suitable way to execute a given task).
Identifier: GO:0007613
Parent terms: is a learning or memory
Child terms with annotated genes: short-term memory (5); long-term memory (14)
